detection of oxygen (GO:0003032)
Rattus norvegicus, miEAA, GO Annotations indirect mature

microRNAs (1):
- rno-miR-145-5p
